# Rho guanyl-nucleotide exchange factor activity (GO:0005089)

Organism: Caenorhabditis elegans
Source: WormEnrichr library GO Molecular Function AutoRIF
Set type: genes linked to the term through PubMed papers that mention both

Genes (26):
- B0280.11 (Putative tyrosine-protein phosphatase B0280.11)
- ced-10 (Ras-related protein ced-10)
- chin-1 (Chimerin 2)
- eva-1 (Protein eva-1;SUEL-type lectin domain-containing protein)
- fem-2 (Protein phosphatase fem-2)
- gar-3 (Muscarinic acetylcholine receptor gar-3)
- igdb-2 (Ig-like and fibronectin type-III domain-containing protein 2)
- let-502 (Rho-associated protein kinase let-502)
- let-60 (Ras protein let-60)
- max-2 (Serine/threonine-protein kinase max-2;non-specific serine/threonine protein kinase)
- mel-11 (cGMP-dependent protein kinase interacting domain-containing protein)
- mpz-1 (PDZ domain-containing protein)
- mrck-1 (Serine/threonine-protein kinase mrck-1;non-specific serine/threonine protein kinase)
- nmy-2 (Myosin-11)
- pak-1 (Serine/threonine-protein kinase pak-1)
- rga-2 (Rho GTPase-activating protein 20)
- rhgf-2 (DH domain-containing protein)
- rho-1 (Ras-like GTP-binding protein rhoA)
- sax-3 (Protein sax-3)
- slt-1 (Slit homolog 1 protein)
- unc-40 (Netrin receptor unc-40)
- unc-53 (Adapter protein unc-53;Calponin-homology (CH) domain-containing protein)
- unc-6 (Netrin unc-6)
- unc-71 (Disintegrin and metalloproteinase domain-containing protein unc-71)
- unc-73 (CRAL-TRIO domain-containing protein;DH domain-containing protein;Rho guanine nucleotide exchange factor 26;Triple functional domain protein)
- vab-8 (Kinesin-like protein vab-8)
